Organism: Drosophila melanogaster
Source: FlyEnrichr library GO Biological Process GeneRIF Predicted zscore
Set type: genes predicted for the term from their co-expression with genes already linked to it

Genes (13):
Traf4, Notum, robo2, CycY, inc, chic, Pabp2, ptc, Akap200, Vang, aop, Lam, Src42A

Set: tissue regeneration (GO:0042246)
